Transcription factor: L3MBTL3 (L3MBTL histone methyl-lysine binding protein 3)
Species: Homo sapiens
Database: ChEA3, ARCHS4 co-expression library
Content: the 300 genes whose expression follows the factor's most closely across public RNA-seq samples

Co-expressed genes (300):
PIKFYVE, ZRSR2P1, SAMD9, ANKZF1, ZSCAN16, HSPA8P15, TNP2, PTPN12, COTL1P2, CRIPTO, AGK, TBL1XR1, RBBP4, ELOCP21, DNAH14, OR5E1P, OR51A10P, SKIL, MYCT1, DHX33, ARF6, OR51K1P, TRAJ35, OTUD4, MORF4L1,
FRS2, L1TD1, CRIPTO3, BCAT1, BCDIN3D, TERF1, HELLS, SCAI, LSM12, FAM117B, RPL21P108, NR6A1, POLR3G, BAG4, STK4, SSB, ZIC2, CXADR, KNTC1, EIF2S3, SRSF3, PRPF40A, SERINC5, SPATA31B1P, ZNF286A,
NPM1, HBBP1, EIF4E, RAP2C, DICER1, TAFA3, AEBP2, TAF9B, TLK1, ENAH, TRAJ36, DCP2, USP44, SINHCAF, HMGB1, ETNK1, LDHB, TMEM31, VPS13C, AZIN1, DESI2, CEP95, RASA2, OR51I1, PAFAH1B2,
MAPK1IP1L, ARID2, ANP32E, MARCKS, PHACTR2, SRSF6, TMTC3, THRAP3, STK26, NAA15, ATP6AP1, IGDCC4, RFC4, CYC1, IDH1, OR1L1, RRP15, NAE1, NUDT3, SUMO1, NAP1L1, SRSF10, CER1, ZNF280A, UBXN2B,
N4BP2, BZW1, SET, HNRNPH1, ABHD12, ZNF518B, CASP2, VSIG10, ATP11C, DCUN1D1, CEP290, MIER1, MYCBP2, BSG, ACADVL, RO60, HNRNPA2B1, ABRACL, PPP1CB, LDB2, ELOVL6, BNIP3P17, CAPZA1, TTC3, PTBP2,
H2AZ1, STAU2, MAP1B, PDS5B, G3BP1, DCAF13, DHX36, BARD1, NUP50, NHSL1, COPE, CACUL1, TCERG1, GPBP1, MRPL42, CWC27, PPP1R12A, XRCC5, SRRM1, FLOT1, NANOG, TPP2, ATP1A1, PUM3, PRELID1,
MTPAP, MMS22L, CHD1, CLPTM1, KRR1, ATRX, NDUFV1, GRIP1, U2SURP, CCDC138, ZFP42, TRIM59, CFL1, CHCHD2, SMCHD1, MTAP, RHOBTB3, SDF4, HSP90AB1, EIF3E, GTF2E1, CSNK1A1, DKK4, ARID4B, MAK16,
QSER1, ADRB3, ST8SIA4, GRINA, MSH2, NUCB1, LGALS3BP, MYDGF, RTCA, MLF2, TMEM167A, CCNG1, SRP9, SUGT1, GIPC1, CSMD1, ABCE1, PIGCP1, TCEAL8, PCNP, KDELR2, NKX1-2, HAPLN1, CCT8, TRA2A,
GDI2, WDR75, PTPA, ZNF207, DNMT3A, BPTF, BLTP1, NUP107, PARPBP, NMNAT1P2, TSPY22P, P4HB, ZNF724, TIA1, TBP, EIF3M, OSTC, PCMTD2, LNPEP, SALL4, CORO1B, TUT4, ROCK1, LRRCC1, MTCH1,
RIF1, BEND3, ESCO1, SURF4, SMC3, B4GALNT2P1, EIF1AX, LTN1, NOL11, TMEM33, UBE2F-SCLY, ARF1, ZNF738, BOD1L1, BCLAF1, ADNP, ZNF121, SOX4, MTF2, HAUS1, NEMF, MAP3K1, LMAN2, PFKL, SMARCAD1,
CCND2, EIF4H, HM13, ERICH2, GNB2, AP1S1, MRPL41, SAR1A, RALY, RNF187, DNAJA2, TMPO, STUB1, FANCM, PTGES2, NOP58, DDX21, LCOR, PAICS, DLG3, GUK1, ACO2, PSMA3, MTSS2, AASS,
CNTNAP2, PLSCR2, FKBP3, GPAA1, FASTK, SLC30A7, CDK16, MRPL39, SEMA3A, ZNF286B, SQSTM1, ADRM1, VRK1, FANCL, FGF13, FGF9, ANKRD18CP, SLC16A1, SEC61A1, SLC39A10, PPAT, SPDYE6, DVL1, GPR27, PDK1
